vm2
Caenorhabditis elegans, WormBase anatomy annotations

Vulval muscle 2

Identifier: WBbt:0004848
Parent terms: is a vulval muscle, type 2

Genes expressed here (4):
- mls-1 (T-box transcription factor mls-1): WBPaper00005080 | enriched, WBPaper00065841
- fbxl-4 (F-box domain-containing protein): WBPaper00005281 | enriched, WBPaper00065841
- nud-2 (Protein nud-2): uncertain, WBPaper00005281
- unc-53 (Adapter protein unc-53;Calponin-homology (CH) domain-containing protein): WBPaper00005353

Genes expressed here: enriched, WBPaper00065841 (378):
C27B7.7, tsp-11, nhl-1, F56D6.16, spia-1, B0545.4, gsto-2, R13H4.2, unc-89, lbp-2, tnt-2, lbp-3, F47B10.8, ikb-1, F37H8.5, lev-9, insc-1, fhod-1, spp-10, acs-16, F40H6.5, inx-18, F41G4.7, mtcl-1, cpg-9,
srb-16, nep-13, Y74C10AR.2, W05F2.4, C56A3.10, him-10, W06A7.2, tmem-24, K07E8.6, nep-21, ZK809.8, gei-15, tag-18, apx-1, T16A9.3, tni-1, B0563.7, K08C7.6, nmur-3, perm-2, H10D18.5, T03G6.3, C46G7.2, R07E4.1, act-1,
pqn-22, ZC247.2, sup-18, egl-23, tag-243, Y76B12C.4, C15C8.8, ketn-1, R02E4.2, dsc-1, C06G3.3, cpna-1, cpn-3, ttr-50, col-68, F33C8.4, Y54G2A.16, clec-149, F23C8.11, ctsa-1.1, myo-3, him-4, pcyt-2.2, clc-3, srd-32,
T20F10.8, cng-1, mxt-1, mtcu-2, C17H11.1, nas-39, clec-12, lgc-40, hsp-12.3, unc-120, F38E9.1, H12D21.9, srx-34, K04F10.2, K06A9.2, sorb-1, epi-1, ZK1058.9, Y105E8B.11, egl-2, lys-3, C25E10.8, unc-22, mlc-2, Y32F6A.5,
K01A2.3, C07E3.9, ZC190.5, sup-9, cof-2, ceh-24, ncx-2, unc-96, lin-12, twk-8, tmd-2, W03A5.2, F40F8.5, sgn-1, K01A2.4, egl-20, F01F1.3, glb-20, pqn-52, anmt-2, glb-26, hlh-8, lec-5, sri-22, col-69,
pqn-62, pin-2, ccg-1, spp-15, mig-6, R11G10.3, mps-2, gon-1, C29F5.1, unc-68, C02G6.1, F38E11.6, W01C9.1, Y24F12A.3, pigu-1, C07E3.8, Y73F8A.26, K11D12.7, cwn-1, Y53C12B.7, lad-2, gplb-1, ncs-3, F41B4.1, F36F2.1,
cht-3, dhc-3, rig-6, C38C3.4, Y57G11C.40, mnp-1, pqn-48, F21C10.7, spig-12, dbl-1, tsp-8, try-14, W03G11.3, pqn-42, tni-3, Y105E8B.9, ins-22, R01B10.2, F10G8.8, ptr-24, F01F1.11, dbd-10, F20D6.10, srr-5, dpf-2,
srsx-40, Y34B4A.4, cln-3.3, C25A8.2, B0303.16, F58A3.4, glo-4, C48E7.6, smrn-1, ttr-10, hlh-10, Y69H2.1, oig-4, F09E5.10, lam-2, E04F6.10, let-2, bgal-1, vab-10, R105.1, R151.1, ZC581.3, arrd-14, lev-11, gsnl-1,
nrf-5, ZC412.3, R01E6.2, M03B6.3, F39D8.3, test-1, F35A5.1, Y43F8B.11, F25E2.2, egl-15, btb-2, ttr-6, nhr-101, B0310.1, egl-36, R05D7.7, dig-1, pqn-29, anmt-3, bath-25, D2045.9, cpg-8, syg-2, C32E12.4, C35A5.6,
ZK563.7, unc-15, vmo-1, F36G3.1, pho-14, C50F4.9, ace-1, F44B9.2, spc-2, T01E8.1, dml-1, F26D11.4, T27A10.6, M110.13, csq-1, sto-5, W02A2.4, B0379.1, Y37F4.1, T25D10.7, far-6, txt-14, clik-3, dyla-1, plag-15,
C07H4.1, C26C6.4, Y47G6A.36, W08D2.13, ppat-1, lron-2, T28A11.17, Y51A2D.13, pat-9, glb-17, T13C2.3, mec-1, F22E12.1, aak-1, tag-273, slc-9B.1, linc-144, abts-2, gut-2, bus-8B, D1046.4, nssp-87, C15C8.6, ZC239.5, lam-1,
C08F1.13, timp-1, F49E2.2, K11D12.11, zig-10, perm-4, rga-4, cex-1, gldi-9, aqp-2, F01F1.15, C30G4.4, acdh-6, K09A9.6, vab-2, C53B7.3, hsp-12.6, F19F10.3, F38A5.22, ttn-1, mfsd-8.2, F58H10.1, lgc-35, exp-1, B0024.3,
T24B8.4, hum-7, trp-1, Y59C2A.1, C28G1.2, F46B6.9, gsto-3, ost-1, T13H5.1, sra-10, ckb-2, C09D4.2, W06F12.3, Y51A2D.28, F14F9.5, cup-16, R04B3.2, sup-10, pxn-1, T16A9.5, F35B3.7, anc-1, npr-36, egas-3, snf-11,
F36F2.2, B0403.3, Y106G6D.4, let-268, Y57G7A.11, F35D11.1, zipt-16, nep-2, F40A3.6, svh-1, F46C5.6, unc-105, unc-52, T04A6.1, gcy-11, mlck-1, T12D8.9, T19D2.3, cpna-2, ZK856.7, oac-21, set-18, hot-5, sri-63, tmc-2,
mup-2, unc-87, npr-39, Y69H2.15, fut-6, F53A2.9, chts-1, chhy-1, twk-24, C53B7.2, Y55F3BR.6, W06F12.2, Y55F3C.9, Y43F8C.18, D2092.4, F08F3.1, T23E7.2, W03D2.9, unc-82, sfxn-5, twk-17, W03A5.1, emb-9, ZK682.7, sgcb-1,
W04A4.6, pat-2, F09D12.2
